Organism: Homo sapiens
Source: CellMarker 2.0
Tissue: Stomach
Condition: Adenocarcinomas of the stomach and the gastroesophageal junction

Marker genes (1):
- CD44 (CD44 molecule (IN blood group)): experiment (PMID 34580877)

Cell type: Stem cell, Stomach, Adenocarcinomas of the stomach and the gastroesophageal junction
Cell Ontology: CL:0000034
Papers: Stroma AReactive Invasion Front Areas (SARIFA) - a new prognostic biomarker in gastric cancer related to tumor-promoting adipocytes. The Journal of pathology 2021 (PMID 34580877)
